RNA 5'-gamma-phosphate methyltransferase activity
Rattus norvegicus, Gene Ontology annotations

Catalysis of the transfer of a methyl group from S-adenosyl-L-methionine to the 5'-gamma-phosphate in an RNA molecule.

Identifier: GO:1990276
Parent terms: is a O-methyltransferase activity; is a RNA methyltransferase activity; is a S-adenosylmethionine-dependent methyltransferase activity
Aspect: molecular function
Evidence codes: ISO sequence orthology

Genes annotated directly (1):
- Mepce (methylphosphate capping enzyme): enables, ISO
